benign neonatal seizures
Rattus norvegicus, Alliance of Genome Resources disease annotations

A neonatal period electroclinical syndrome that is characterized by tonic-clonic seizures in newborns occurring within the first seven days of life and ceasing within the first 15 weeks of life and has material basis in autosomal dominant inheritance of voltage-gated potassium channels or a chromosomal inversion.

Identifier: DOID:14264
Synonyms: benign neonatal convulsion; benign neonatal convulsions; Benign Neonatal Epilepsies; benign neonatal epilepsy; Benign Neonatal-Infantile Epilepsies; Benign Neonatal-Infantile Epilepsy
Parent terms: is a neonatal period electroclinical syndrome; is a Infant, Newborn, Diseases
Evidence codes: IEA electronic annotation

Associated genes (3):
- Kcnq2 (potassium voltage-gated channel subfamily Q member 2): implicated via orthology, IEA based on KCNQ2 (Hsa), Kcnq2 (Mmu)
- Atp1a2 (ATPase Na+/K+ transporting subunit alpha 2): implicated via orthology, IEA based on ATP1A2 (Hsa)
- Kcnq3 (potassium voltage-gated channel subfamily Q member 3): implicated via orthology, IEA based on KCNQ3 (Hsa), Kcnq3 (Mmu)
